Organism: Drosophila melanogaster
Source: FlyEnrichr library GO Biological Process 2018
Set type: genes annotated to a Gene Ontology biological process

Genes (21):
ash2 br CTCF DopEcR EcR Eip75B ftz-f1 hfw Kr-h1 Nup98-96 ph-p Ptp52F rig su(Hw) swi2 Trf2 Trl trr usp Vmat Vps35

Set: response to ketone (GO:1901654)
